Factor: GATA2 (GATA binding protein 2)
Organism: Homo sapiens
Source: GTRD 20.06 (part 8 of 13)
Method: at least one ChIP-seq meta-cluster of the factor in the promoter, -1000 to +100 bp from the transcription start site

Bound genes, continued:
ENSG00000283299 ENSG00000283310 ENSG00000283321 ENSG00000283328 ENSG00000283332 ENSG00000283339 ENSG00000283342 ENSG00000283352 ENSG00000283355 ENSG00000283356 ENSG00000283366 ENSG00000283369 ENSG00000283393 ENSG00000283396 ENSG00000283403 ENSG00000283411 ENSG00000283430 ENSG00000283440 ENSG00000283445 ENSG00000283467 ENSG00000283483 ENSG00000283485 ENSG00000283494 ENSG00000283501 ENSG00000283515
ENSG00000283518 ENSG00000283519 ENSG00000283525 ENSG00000283528 ENSG00000283529 ENSG00000283549 ENSG00000283563 ENSG00000283580 ENSG00000283590 ENSG00000283617 ENSG00000283618 ENSG00000283619 ENSG00000283620 ENSG00000283623 ENSG00000283627 ENSG00000283635 ENSG00000283652 ENSG00000283657 ENSG00000283695 ENTHD1 ENTPD1 ENTPD1-AS1 ENTPD2 ENTPD3 ENTPD3-AS1
ENTPD4 ENTPD5 ENTPD6 ENTPD7 ENTPD8 ENTR1 ENTREP1 ENTREP2 ENTREP3 ENY2 EOGT EOLA1 EOLA1-DT EOLA2-DT EOMES EP300 EP300-AS1 EP400 EP400P1 EPAS1 EPB41 EPB41L1 EPB41L2 EPB41L3 EPB41L4A
EPB41L4A-AS3 EPB41L4A-DT EPB41L4B EPB41L5 EPB42 EPC1 EPC1-AS1 EPC2 EPCAM EPCIP EPCIP-AS1 EPDR1 EPG5 EPGN EPHA1 EPHA1-AS1 EPHA10 EPHA2 EPHA3 EPHA4 EPHA5 EPHA5-AS1 EPHA6 EPHA7 EPHB1
EPHB2 EPHB3 EPHB4 EPHB6 EPHX1 EPHX2 EPHX3 EPHX4 EPIC1 EPIST EPM2A EPM2A-DT EPM2AIP1 EPN1 EPN2 EPN2-AS1 EPN3 EPOP EPOR EPRS1 EPS15 EPS15-AS1 EPS15L1 EPS8 EPS8L1
EPS8L2 EPS8L3 EPSTI1 EQTN ERAL1 ERAP1 ERAP2 ERAS ERBB2 ERBB3 ERBB4 ERBIN ERC1 ERC2 ERCC1 ERCC2 ERCC3 ERCC4 ERCC5 ERCC6 ERCC6L ERCC6L2 ERCC6L2-AS1 ERCC8 EREG
ERF ERFE ERFL ERG ERG28 ERGIC1 ERGIC2 ERGIC3 ERH ERI1 ERI2 ERI3 ERI3-IT1 ERICH1 ERICH3 ERICH3-AS1 ERICH4 ERICH6 ERICH6-AS1 ERICH6B ERLEC1 ERLIN1 ERLIN2 ERLN ERMAP
ERMARD ERMN ERMP1 ERN1 ERN2 ERO1A ERO1B ERP27 ERP29 ERP44 ERRFI1 ERV3-1 ERVE-5 ERVFRD-1 ERVH48-1 ERVK3-1 ERVV-2 ERVW-1 ESAM ESAM-AS1 ESCO1 ESCO2 ESD ESF1 ESM1
ESPL1 ESPN ESPNL ESR1 ESR2 ESRG ESRP1 ESRP2 ESRRA ESRRB ESRRG ESS2 ESYT1 ESYT2 ESYT3 ETAA1 ETF1 ETFA ETFB ETFBKMT ETFDH ETFRF1 ETFRF1P1 ETHE1 ETNK1
ETNK1-DT ETNK2 ETNPPL ETS1 ETS2 ETV1 ETV2 ETV3 ETV3L ETV4 ETV5 ETV5-AS1 ETV6 ETV7 EVA1A EVA1A-AS EVA1B EVA1C EVA1CP6 EVC EVC2 EVI2A EVI2B EVI5 EVI5L
EVL EVPL EVPLL EVX1 EVX2 EWSAT1 EWSR1 EXD1 EXD2 EXD3 EXO1 EXO5 EXOC1 EXOC1L EXOC2 EXOC3 EXOC3L1 EXOC3L2 EXOC3L4 EXOC4 EXOC5 EXOC6 EXOC6B EXOC7 EXOC8
EXOG EXOSC1 EXOSC10 EXOSC2 EXOSC3 EXOSC4 EXOSC5 EXOSC6 EXOSC7 EXOSC8 EXOSC8P1 EXOSC9 EXPH5 EXT1 EXT2 EXTL1 EXTL2 EXTL3 EXTL3-AS1 EYA1 EYA2 EYA3 EYA4 EYS EZH1
EZH2 EZR EZR-AS1 F10 F11 F11-AS1 F11R F12 F13A1 F2 F2R F2RL1 F2RL3 F3 F5 F7 F8 FA2H FAABTP FAAH FAAP100 FAAP20 FAAP24 FABP1 FABP12P1
FABP2 FABP3 FABP4 FABP5 FABP5P3 FABP5P5 FABP5P6 FABP6 FABP7 FADD FADS1 FADS2 FADS3 FADS6 FAF1 FAF1-AS1 FAF2 FAH FAHD1 FAHD2A FAHD2B FAIM FAIM2 FALEC FAM107A
FAM107B FAM110A FAM110B FAM111A FAM111A-DT FAM111B FAM114A1 FAM114A2 FAM117A FAM117B FAM120A FAM120AOS FAM120B FAM120C FAM124A FAM124B FAM131A FAM131B FAM131B-AS2 FAM131C FAM133A FAM133B FAM133EP FAM133FP FAM133GP
FAM135A FAM135A-AS1 FAM135B FAM13A FAM13B FAM13C FAM149A FAM149B1 FAM149DP FAM151A FAM151AP1 FAM151B FAM151B-DT FAM153CP FAM156A FAM157A FAM161A FAM161B FAM162A FAM162B FAM163A FAM163B FAM167A FAM167A-AS1 FAM168A
FAM168B FAM169A FAM169BP FAM170A FAM170B-AS1 FAM171A1 FAM171A2 FAM171B FAM174A FAM174A-DT FAM174B FAM174C FAM177B FAM178B FAM180A FAM180B FAM181A FAM181A-AS1 FAM181B FAM184A FAM184B FAM185A FAM186A FAM186B FAM187A
FAM187B FAM193A FAM193B FAM194C FAM199X FAM204A FAM204CP FAM209A FAM20A FAM20B FAM20C FAM216A FAM217A FAM217B FAM218A FAM219A FAM219B FAM21EP FAM220A FAM221A FAM221B FAM222A FAM222A-AS1 FAM222B FAM225A
FAM225B FAM227A FAM227B FAM228A FAM228B FAM229A FAM229B FAM230I FAM234A FAM234B FAM237A FAM237B FAM238A FAM239A FAM240A FAM240C FAM241A FAM241B FAM242A FAM24B FAM25EP FAM27C FAM30A FAM32A FAM3A
FAM3B FAM3C FAM3D FAM3D-AS1 FAM43A FAM43B FAM47E FAM47E-STBD1 FAM50A FAM50B FAM53A FAM53B FAM53B-AS1 FAM66B FAM66C FAM76A FAM76AP1 FAM76B FAM78A FAM78B FAM81A FAM81B FAM86B1 FAM86B3P FAM86C1P
FAM86C2P FAM86DP FAM86EP FAM86FP FAM86GP FAM86HP FAM86JP FAM86KP FAM87A FAM87B FAM88B FAM89A FAM89B FAM8A1 FAM90A1 FAM91A1 FAM9B FAM9C FAN1 FANCA FANCB FANCD2 FANCE FANCG FANCI
FANCL FANCM FANK1 FANK1-AS1 FAP FAR1 FAR2 FAR2-AS1 FAR2P2 FARP1 FARP1-AS1 FARP2 FARS2 FARS2-AS1 FARS2-AS2 FARSA FARSA-AS1 FARSB FAS FASLG FASN FASTK FASTKD1 FASTKD2 FASTKD3
FASTKD4 FASTKD5 FAT1 FAT1P1 FAT3 FAT4 FAU FAUP3 FAUP4 FAXC FAXDC2 FBF1 FBH1 FBL FBLIM1 FBLL1 FBLN1 FBLN2 FBLN5 FBLN7 FBN1 FBN1-DT FBN2 FBN3 FBRS
FBRSL1 FBXL12 FBXL13 FBXL14 FBXL15 FBXL16 FBXL17 FBXL18 FBXL19 FBXL19-AS1 FBXL2 FBXL20 FBXL22 FBXL3 FBXL4 FBXL5 FBXL6 FBXL7 FBXL8 FBXL9P FBXO10 FBXO11 FBXO15 FBXO16 FBXO17
FBXO2 FBXO21 FBXO22 FBXO24 FBXO25 FBXO27 FBXO28 FBXO3 FBXO30 FBXO31 FBXO32 FBXO33 FBXO34 FBXO34-AS1 FBXO36 FBXO38 FBXO39 FBXO4 FBXO41 FBXO42 FBXO43 FBXO44 FBXO45 FBXO46 FBXO47
FBXO48 FBXO5 FBXO6 FBXO7 FBXO8 FBXO9 FBXW10B FBXW11 FBXW11P1 FBXW12 FBXW2 FBXW4 FBXW5 FBXW7 FBXW8 FBXW9 FCAR FCER1A FCER1G FCER2 FCF1 FCF1P3 FCGR1A FCGR1BP FCGR1CP
FCGR2A FCGR3A FCGRT FCHO1 FCHO2 FCHSD1 FCHSD2 FCMR FCN2 FCRL1 FCRL3 FCRL3-AS1 FCRL4 FCRL6 FCRLA FCRLB FCSK FDFT1 FDPS FDPSP3 FDPSP6 FDPSP9 FDX1 FDX2 FDXACB1
FDXR FECH FEM1A FEM1AP3 FEM1B FEM1C FEN1 FENDRR FER FER1L4 FER1L5 FER1L6-AS1 FER1L6-AS2 FERMT1 FERMT2 FERMT3 FERRY3 FES FETUB FEV FEZ2 FEZF1 FEZF1-AS1 FEZF2 FFAR2
FFAR3 FFAR4 FGA FGD2 FGD3 FGD4 FGD5 FGD5-AS1 FGD5P1 FGD6 FGF1 FGF10 FGF10-AS1 FGF11 FGF12 FGF12-AS2 FGF13 FGF13-AS1 FGF14 FGF14-AS2 FGF14-IT1 FGF16 FGF18 FGF19 FGF2
FGF20 FGF22 FGF3 FGF4 FGF5 FGF6 FGF7 FGF8 FGF9 FGFBP1 FGFBP2 FGFBP3 FGFR1 FGFR1OP2 FGFR2 FGFR3 FGFR3P2 FGFR3P4 FGFR3P6 FGFR4 FGFRL1 FGGY FGL1 FGR FH
FHAD1 FHAD1-AS1 FHDC1 FHIP1A FHIP1A-DT FHIP1B FHIP2A FHIP2B FHIT FHL1 FHL1P1 FHL2 FHL3 FHL5 FHOD1 FHOD3 FIBCD1 FIBP FICD FIG4 FIGN FIGNL1 FILIP1 FILIP1L FIP1L1
FIRRE FIRRM FIS1 FITM1 FITM2 FIZ1 FJX1 FKBP10 FKBP11 FKBP14 FKBP15 FKBP1A FKBP1B FKBP1C FKBP2 FKBP3 FKBP4 FKBP4P6 FKBP5 FKBP7 FKBP8 FKBP9 FKBPL FKRP FKTN
FKTN-AS1 FLACC1 FLAD1 FLCN FLG-AS1 FLG2 FLI1 FLII FLJ13224 FLJ20712 FLJ30679 FLJ33534 FLJ38576 FLJ40288 FLJ42393 FLNA FLNB FLNB-AS1 FLNC FLNC-AS1 FLOT1 FLOT2 FLRT2 FLRT2-AS1 FLRT3
FLT1 FLT1P1 FLT3 FLT3LG FLT4 FLVCR1 FLVCR1-DT FLVCR2 FLVCR2-AS1 FLYWCH1 FLYWCH2 FMC1 FMC1-LUC7L2 FMN1 FMN2 FMN2P1 FMNL1 FMNL1-AS1 FMNL2 FMNL3 FMO1 FMO4 FMO5 FMOD FMR1
FMR1-AS1 FN1 FN3K FN3KRP FNBP1 FNBP1L FNBP4 FNDC1 FNDC1-AS1 FNDC1-IT1 FNDC10 FNDC11 FNDC3A FNDC3B FNDC4 FNDC5 FNDC7 FNDC9 FNIP1 FNIP2 FNTA FNTB FO393419.2 FO704657.1 FOCAD
FOCAD-AS1 FOLH1 FOLR1 FOLR1-AS1 FOLR2 FOLR3 FOLR3P1 FOS FOSB FOSL1 FOSL2 FOSL2-AS1 FOXA1 FOXA2 FOXA3 FOXB1 FOXB2 FOXC1 FOXD1 FOXD3 FOXD3-AS1 FOXE3 FOXF2 FOXG1 FOXH1
FOXI1 FOXJ1 FOXJ2 FOXJ3 FOXK1 FOXK2 FOXL1 FOXL2 FOXL2NB FOXM1 FOXN1 FOXN2 FOXN3 FOXN3-AS1 FOXN3-AS2 FOXN4 FOXO1 FOXO1B FOXO3 FOXO4 FOXP1 FOXP2 FOXP3 FOXP4 FOXP4-AS1
FOXR1 FOXRED1 FOXRED2 FOXS1 FP325332.1 FP565171.1 FPGS FPGT FPGT-TNNI3K FPR1 FPR2 FPR3 FRA10AC1 FRAS1 FRAT1 FRAT2 FREM1 FREM2 FREM3 FREY1 FRG1 FRG1-DT FRG1BP FRG1CP FRG1FP
FRG1HP FRG2KP FRK FRMD1 FRMD3 FRMD3-AS1 FRMD4A FRMD4B FRMD5 FRMD6 FRMD6-AS1 FRMD7 FRMD8 FRMPD1 FRMPD2 FRMPD3 FRMPD4 FRRS1 FRRS1L FRS2 FRS3 FRY FRYL FRZB FSAF1
FSBP FSCN1 FSCN2 FSCN3 FSD1 FSD1L FSD2 FSHB FSHR FSIP1 FSIP2 FST FSTL1 FSTL3 FSTL4 FSTL5 FSTL5-AS1 FTCD FTCDNL1 FTH1 FTH1P25 FTH1P6 FTL FTLP10 FTLP12
FTLP13 FTLP18 FTLP8 FTMT FTO FTOP1 FTSJ1 FTSJ3 FTX FUBP1 FUBP3 FUCA1 FUCA2 FUNDC1 FUNDC2 FUOM FURIN FUS FUT1 FUT2 FUT4 FUT6 FUT7 FUT8 FUZ
FXN FXNP2 FXR1 FXR2 FXYD1 FXYD2 FXYD3 FXYD4 FXYD5 FXYD6 FXYD6-AS1 FXYD6-FXYD2 FXYD7 FYB1 FYB2 FYCO1 FYN FYRD1 FYTTD1 FZD1 FZD2 FZD3 FZD4 FZD4-DT FZD5
FZD6 FZD7 FZD8 FZD9 FZR1 G2E3 G2E3-AS1 G2E3P1 G3BP1 G3BP2 G6PC2 G6PC3 G6PD GAA GAB1 GAB2 GAB3 GABARAP GABARAPL1 GABARAPL2 GABARAPL3 GABBR1 GABBR2 GABPA GABPB1
GABPB2 GABRA1 GABRA2 GABRA4 GABRA5 GABRA6 GABRB1 GABRB2 GABRB3 GABRD GABRE GABRG1 GABRG2 GABRG3 GABRP GABRQ GABRR1 GABRR2 GACAT3 GAD1 GAD2 GADD45A GADD45B GADD45G GADD45GIP1
GADL1 GAGE10 GAK GAL GAL3ST1 GAL3ST3 GAL3ST4 GALC GALE GALK1 GALK2 GALM GALNS GALNT1 GALNT10 GALNT11 GALNT12 GALNT13 GALNT14 GALNT15 GALNT16 GALNT17 GALNT18 GALNT2 GALNT3
GALNT4 GALNT5 GALNT6 GALNT7 GALNT7-DT GALNT8 GALNT9 GALNTL5 GALNTL6 GALP GALR2 GALT GAMT GAMTP2 GAN GANAB GANC GAP43 GAPDH GAPDHP16 GAPDHP22 GAPDHP41 GAPDHP49 GAPDHP51 GAPDHS
GAPLINC GAPT GAPVD1 GAR1 GAR1-DT GAREM1 GAREM2 GARIN1B GARIN2 GARIN3 GARIN5A GARIN5B GARNL3 GARRE1 GARS1 GART GAS1 GAS1RR GAS2 GAS2L1 GAS2L1P2 GAS2L2 GAS2L3 GAS5 GAS6
GAS6-DT GAS7 GASK1A GASK1B GASK1B-AS1 GAST GATA1 GATA2 GATA3 GATA3-AS1 GATA4 GATA5 GATA6 GATA6-AS1 GATAD1 GATAD2A GATAD2B GATB GATC GATD1 GATD1-DT GATM GAU1 GBA1 GBA1LP
GBA2 GBA3 GBE1 GBF1 GBGT1 GBP1 GBP2 GBP3 GBP4 GBP5 GBX1 GBX2 GBX2-AS1 GC GCA GCAT GCATP1 GCAWKR GCC1 GCC2 GCC2-AS1 GCDH GCFC2 GCGR GCH1
GCHFR GCK GCKR GCLC GCLM GCN1 GCNA GCNT1 GCNT2 GCNT2P1 GCNT3 GCNT4 GCNT7 GCOM1 GCSAM GCSAML GCSH GCSHP2 GCSHP5 GCSIR GDA GDAP1 GDAP1L1 GDAP2 GDE1
GDF10 GDF11 GDF15 GDF2 GDF3 GDF5 GDF9 GDI1 GDI2 GDI2P2 GDNF GDPD1 GDPD3 GDPD4 GDPD5 GDPGP1 GEM GEMIN2 GEMIN4 GEMIN5 GEMIN6 GEMIN7 GEMIN8 GEMIN8P3 GEN1
GET1 GET3 GET4 GFAP GFER GFI1 GFI1B GFM1 GFM2 GFOD1 GFOD2 GFOD3P GFPT1 GFPT2 GFRA1 GFRA2 GFRA3 GFUS GFY GGA1 GGA2 GGA3 GGACT GGCT GGCTP1
GGCX GGH GGN GGNBP2 GGPS1 GGT1 GGT5 GGT7 GGTA1 GGTA2P GGTLC2 GH1 GH2 GHDC GHET1 GHITM GHR GHRH GHRHR GHRL GHRLOS GHSR GID4 GID8 GIGYF1
GIGYF2 GIHCG GIMAP1 GIMAP1-GIMAP5 GIMAP5 GIMAP6 GIMAP7 GIMD1 GIN1 GINM1 GINS1 GINS2 GINS3 GINS4 GIP GIPC1 GIPC2 GIPC3 GIPR GIRGL GIT1 GIT2 GJA1 GJA3 GJA5
GJB1 GJB2 GJB3 GJB5 GJB6 GJB7 GJC1 GJC2 GJC3 GJD2 GJD3 GJD4 GJD4-AS1 GK GK2 GK3 GK5 GKAP1 GKN1 GLA GLB1 GLB1L GLB1L2 GLB1L3 GLCCI1
GLCE GLDC GLDN GLE1 GLG1 GLI1 GLI2 GLI3 GLI4 GLIDR GLIPR1 GLIPR1L1 GLIPR1L2 GLIPR2 GLIS1 GLIS2 GLIS2-AS1 GLIS3 GLIS3-AS1 GLMN GLMP GLO1 GLOD4 GLOD5 GLP1R
GLP2R GLRA1 GLRA3 GLRB GLRX GLRX2 GLRX3 GLRX5 GLS GLS2 GLT1D1 GLT8D1 GLT8D2 GLTC1 GLTP GLUD1 GLUD1P2 GLUD1P3 GLUL GLYATL1 GLYATL1-AS1 GLYATL1P2 GLYATL2 GLYCTK GLYR1
GM2A GMCL1 GMCL2 GMDS GMDS-DT GMEB1 GMEB2 GMFB GMFG GMIP GML GMNC GMNN GMPPA GMPPB GMPR GMPR2 GMPS GNA11 GNA12 GNA13 GNA14 GNA14-AS1 GNA15 GNA15-DT
GNAI1 GNAI2 GNAI3 GNAL GNAO1 GNAO1-DT GNAQ GNAS GNAS-AS1 GNAT1 GNAT2 GNAT3 GNAZ GNB1 GNB1-DT GNB1L GNB2 GNB3 GNB4 GNB5 GNE GNG10 GNG11 GNG12 GNG12-AS1
GNG13 GNG2 GNG3 GNG4 GNG5 GNG5B GNG7 GNGT2 GNL1 GNL2 GNL2P1 GNL3 GNL3L GNL3LP1 GNLY GNPAT GNPDA1 GNPDA2 GNPNAT1 GNPTAB GNPTG GNRH1 GNRH2 GNRHR GNRHR2
GNS GOLGA1 GOLGA2 GOLGA2P11 GOLGA2P5 GOLGA2P9 GOLGA3 GOLGA4 GOLGA4-AS1 GOLGA5 GOLGA6A GOLGA6L9 GOLGA7 GOLGA7B GOLGA7B-DT GOLGA8A GOLGA8B GOLGA8H GOLGB1 GOLIM4 GOLM1 GOLM2 GOLPH3 GOLPH3L GOLT1A
GOLT1B GON4L GON7 GOPC GORAB GORAB-AS1 GORASP1 GORASP2 GOSR1 GOSR2 GOT1 GOT1-DT GOT1L1 GOT2 GOT2P3 GP1BA GP1BB GP2 GP5 GP6 GP9 GPA33 GPAA1 GPALPP1 GPAM
GPANK1 GPAT2P2 GPAT3 GPAT4 GPATCH1 GPATCH11 GPATCH2 GPATCH2L GPATCH3 GPATCH4 GPATCH8 GPBAR1 GPBP1 GPBP1L1 GPC1 GPC1-AS1 GPC2 GPC4 GPC5 GPC5-AS1 GPC6 GPCPD1 GPD1 GPD1L GPD2
GPER1 GPHN GPHRA GPHRB GPI GPIHBP1 GPKOW GPLD1 GPM6A GPN1 GPN2 GPN3 GPNMB GPR107 GPR108 GPR12 GPR132 GPR137 GPR137B GPR137C GPR139 GPR141 GPR143 GPR146 GPR148
GPR150 GPR152 GPR155 GPR156 GPR157 GPR158 GPR158-AS1 GPR15LG GPR160 GPR161 GPR162 GPR17 GPR171 GPR173 GPR174 GPR176 GPR176-DT GPR180 GPR183 GPR19 GPR199P GPR21 GPR22 GPR25 GPR27
GPR3 GPR34 GPR35 GPR37 GPR39 GPR4 GPR42 GPR55 GPR6 GPR61 GPR63 GPR65 GPR68 GPR75 GPR75-ASB3 GPR78 GPR82 GPR85 GPR87 GPR88 GPR89P GPRASP1 GPRASP3 GPRC5A GPRC5B
GPRC5C GPRC5D GPRC5D-AS1 GPRIN1 GPRIN2 GPRIN3 GPS1 GPS2 GPS2P1 GPS2P2 GPSM1 GPSM2 GPSM3 GPT GPT2 GPX1 GPX2 GPX3 GPX4 GPX5 GPX7 GPX8 GRAMD1A GRAMD1B GRAMD1C
GRAMD2A GRAMD2B GRAMD4 GRAMD4P8 GRAP2 GRASLND GRB10 GRB14 GRB2 GRB7 GREB1 GREB1L GREB1L-AS1 GREB1L-DT GREM1 GREM1-AS1 GREM2 GREP1 GRHL1 GRHL2 GRHL2-DT GRHL3 GRHPR GRIA1 GRIA2
GRIA3 GRIA4 GRID1 GRID1-AS2 GRID2 GRID2IP GRIFIN GRIK1 GRIK1-AS3 GRIK2 GRIK3 GRIK4 GRIK5 GRIN1 GRIN2A GRIN2B GRIN2C GRIN2D GRIN3B GRINA GRIP1 GRIP2 GRIPAP1 GRK1 GRK2
GRK3 GRK3-AS1 GRK4 GRK5 GRK6 GRM1 GRM2 GRM3 GRM4 GRM5 GRM5-AS1 GRM5P1 GRM6 GRM7 GRM7-AS3 GRM8 GRM8-AS1 GRN GRP GRPEL1 GRPEL2 GRPR GRSF1 GRTP1-AS1 GRWD1
GRXCR2 GS1-24F4.2 GS1-279B7.1 GSAP GSC GSDMA GSDMB GSDMC GSDMD GSDME GSE1 GSE1-AS1 GSEC GSG1 GSG1L GSG1L2 GSK3A GSK3B GSK3B-DT GSKIP GSN GSN-AS1 GSPT1 GSR GSS
GSTA4 GSTCD GSTK1 GSTM2 GSTM3 GSTM3P1 GSTM4 GSTO1 GSTO2 GSTO3P GSTP1 GSTZ1 GSX1 GSX2 GTF2A1 GTF2A1-AS1 GTF2A1L GTF2A2 GTF2B GTF2E1 GTF2E2 GTF2F1 GTF2F2 GTF2F2P2 GTF2H1
GTF2H2C GTF2H3 GTF2H4 GTF2H5 GTF2I GTF2I-AS1 GTF2IP11 GTF2IP12 GTF2IP4 GTF2IRD1 GTF2IRD1P1 GTF2IRD2B GTF3A GTF3AP2 GTF3C1 GTF3C2 GTF3C2-AS1 GTF3C2-AS2 GTF3C3 GTF3C4 GTF3C5 GTF3C6 GTF3C6P3 GTPBP1 GTPBP2
GTPBP3 GTPBP4 GTPBP6 GTPBP8 GTSE1 GTSE1-DT GTSF1 GUCA1A GUCA1B GUCA2A GUCD1 GUCY1A1 GUCY1A2 GUCY1B1 GUCY1B2 GUCY2C GUCY2D GUCY2GP GUF1 GUK1 GULP1 GUSB GUSBP1 GUSBP11 GUSBP2
GUSBP5 GVINP1 GVINP2 GVQW3 GXYLT1 GXYLT1P5 GXYLT1P6 GXYLT1P7 GXYLT2 GYG1 GYG1P1 GYG2 GYG2P2 GYPA GYPB GYPC GYPE GYS1 GZF1 GZMA GZMH GZMK H1-1 H1-10 H1-2
H1-3 H1-4 H1-5 H1-6 H1-8 H1-9P H2AC10P H2AC11 H2AC12 H2AC13 H2AC14 H2AC15 H2AC16 H2AC17 H2AC20 H2AC21 H2AC25 H2AC2P H2AC4 H2AC6 H2AC7 H2AC8 H2AC9P H2AJ H2AX
H2AZ1 H2AZ2 H2AZ2-DT H2BC10 H2BC11 H2BC12 H2BC13 H2BC15 H2BC16P H2BC17 H2BC18 H2BC20P H2BC21 H2BC26 H2BC27P H2BC2P H2BC3 H2BC4 H2BC5 H2BC6 H2BC7 H2BC8 H2BC9 H2BP3 H2BP5
H2BP6 H2BP7 H3-3A H3-3B H3-4 H3C1 H3C11 H3C12 H3C13 H3C4 H3C5P H3C6 H3C7 H3C8 H3C9P H3P1 H3P11 H3P17 H3P21 H3P3 H3P30 H3P33 H3P41 H3P42 H3P43
H3P7 H3P9 H3Y2 H4C1 H4C11 H4C12 H4C13 H4C16 H4C2 H4C3 H4C4 H4C5 H4C6 H4C7 H4C8 H4C9 H6PD HAAO HABP2 HABP4 HACD1 HACD2 HACD3 HACD4 HACE1
HACL1 HACL2 HADH HADHA HADHB HAGH HAGHL HAGLR HAL HAMP HAND1 HAND2 HAND2-AS1 HAO2 HAO2-IT1 HAP1 HAPLN1 HAPLN2 HAPLN3 HAPLN4 HAPSTR1 HARBI1 HARS1 HARS2 HAS1
HAS2 HAS2-AS1 HAS3 HASPIN HAT1 HAUS1 HAUS2 HAUS3 HAUS4 HAUS5 HAUS5-DT HAUS6 HAUS6P1 HAUS7 HAUS8 HAVCR2 HAX1 HBAP1 HBB HBD HBEGF HBG2 HBM HBP1 HBQ1
HBS1L HBZ HCCAT5 HCCS HCCS-DT HCFC1 HCFC1R1 HCFC2 HCG15 HCG18 HCG20 HCG22 HCG25 HCG27 HCG9 HCK HCLS1 HCN1 HCN2 HCN3 HCP5 HCRT HCRTR1 HCST HDAC1
HDAC10 HDAC11 HDAC11-AS1 HDAC2 HDAC3 HDAC4 HDAC4-AS1 HDAC5 HDAC6 HDAC7 HDAC8 HDAC9 HDC HDDC2 HDDC3 HDGF HDGFL2 HDGFL3 HDHD2 HDHD3 HDHD5 HDHD5-AS1 HDIP1 HDLBP HEATR1
HEATR3 HEATR4 HEATR5A HEATR5A-DT HEATR5B HEATR6 HEBP1 HEBP2 HECA HECTD1 HECTD2 HECTD3 HECTD4 HECW1 HECW1-IT1 HECW2 HECW2-AS1 HEG1 HEIH HELB HELLS HELQ HELZ HELZ2 HEMGN
HEMK1 HEMK2 HENMT1 HEPACAM HEPACAM2 HEPH HEPHL1 HEPN1 HERC1 HERC2 HERC2P2 HERC2P3 HERC3 HERC4 HERC5 HERC6 HERPUD1 HERPUD2 HERPUD2-AS1 HES1 HES2 HES3 HES4 HES5 HES6
HES7 HESX1 HEXA HEXA-AS1 HEXB HEXD HEXIM1 HEXIM2 HEXIM2-AS2 HEY1 HEY2 HEY2-AS1 HEYL HFE HFM1 HGD HGF HGFAC HGH1 HGS HGSNAT HHAT HHATL HHATL-AS1 HHEX
HHIP HHIP-AS1 HHIPL1 HHIPL2 HHLA1 HHLA2 HIBADH HIBCH HIC1 HIC2 HID1 HIF1A HIF1A-AS3 HIF1AN HIF1AP1 HIF3A HIGD1A HIGD1AP13 HIGD1B HIGD2A HIGD2AP1 HIGD2B HIKESHI HIKESHIP2 HIKESHIP3
HILPDA HILPDA-AS1 HINFP HINT1 HINT2 HINT3 HIP1 HIP1R HIPK1 HIPK1-AS1 HIPK2 HIPK3 HIPK4 HIRA HIRAP1 HIRIP3 HISLA HIST1H3B HIST1H3C HIST2H2AA4 HIST2H2BB HIVEP1 HIVEP2 HIVEP3 HJURP
HJV HK1 HK2 HK2-DT HK3 HKDC1 HLA-A HLA-B HLA-C HLA-DMA HLA-DMB HLA-DOA HLA-DOB HLA-DPA1 HLA-DPB1 HLA-DPB2 HLA-DQB1 HLA-DQB2 HLA-E HLA-F HLA-F-AS1 HLA-J HLA-V HLCS HLCS-AS1
HLF HLFP1 HLMR1 HLTF HLTF-AS1 HLX HLX-AS1 HM13 HM13-AS1 HM13-IT1 HMBOX1 HMBS HMCES HMCN1 HMCN2 HMG20A HMG20B HMGA1 HMGA2 HMGA2-AS1 HMGB1 HMGB1P11 HMGB1P13 HMGB1P19 HMGB1P33
HMGB1P36 HMGB1P44 HMGB1P46 HMGB1P50 HMGB1P7 HMGB2 HMGB3P16 HMGB3P22 HMGB3P25 HMGB3P28 HMGB3P29 HMGB3P4 HMGB3P6 HMGB4 HMGCL HMGCLL1 HMGCR HMGCS1 HMGCS2 HMGN1 HMGN1P10 HMGN1P12 HMGN1P15 HMGN1P16 HMGN1P17
HMGN1P23 HMGN1P32 HMGN1P33 HMGN1P6 HMGN1P8 HMGN1P9 HMGN2 HMGN3 HMGN3-AS1 HMGN4 HMGN5 HMGXB3 HMGXB4 HMHB1 HMMR HMOX1 HMOX2 HMSD HMX3 HNF1A-AS1 HNF1B HNF4A HNF4A-AS1 HNF4G HNMT
HNRNPA0 HNRNPA1 HNRNPA1P34 HNRNPA1P45 HNRNPA1P49 HNRNPA2B1 HNRNPA3 HNRNPA3P11 HNRNPA3P16 HNRNPA3P2 HNRNPA3P7 HNRNPAB HNRNPC HNRNPCP10 HNRNPCP8 HNRNPD HNRNPDL HNRNPF HNRNPH1 HNRNPH1P1 HNRNPH2 HNRNPH3 HNRNPK HNRNPKP3 HNRNPL
HNRNPLL HNRNPLP1 HNRNPM HNRNPMP2 HNRNPR HNRNPU HNRNPUL1 HNRNPUL2 HNRNPUL2-BSCL2 HOATZ HOGA1 HOMER1 HOMER2 HOMER3 HOMEZ HOOK1 HOOK2 HOOK3 HOPX HORMAD1 HORMAD2 HOTAIR HOTAIRM1 HOXA-AS3 HOXA1
HOXA10 HOXA10-AS HOXA10-HOXA9 HOXA11 HOXA11-AS HOXA13 HOXA2 HOXA3 HOXA4 HOXA5 HOXA6 HOXA7 HOXA9 HOXB-AS1 HOXB-AS3 HOXB-AS4 HOXB1 HOXB13 HOXB2 HOXB3 HOXB5 HOXB6 HOXB7 HOXB8 HOXB9
HOXC-AS1 HOXC-AS2 HOXC10 HOXC11 HOXC12 HOXC13 HOXC4 HOXC5 HOXC6 HOXC8 HOXC9 HOXD1 HOXD10 HOXD11 HOXD12 HOXD3 HOXD8 HP HP1BP3 HPAT5 HPCA HPCAL1 HPCAL4 HPD HPDL
HPF1 HPGD HPGDS HPN HPN-AS1 HPRT1 HPS1 HPS3 HPS4 HPS5 HPS6 HPSE HPSE2 HPX HR HRAS HRC HRCT1 HRGP1 HRGP2 HRH1 HRH2 HRH3 HRH4 HRK
HRNR HROB HS1BP3 HS1BP3-IT1 HS2ST1 HS3ST1 HS3ST2 HS3ST3A1 HS3ST3B1 HS3ST4 HS3ST5 HS3ST6 HS6ST1 HS6ST2 HS6ST3 hsa-mir-423 HSBP1 HSBP1L1 HSCB HSD11B1 HSD11B1-AS1 HSD11B1L HSD11B2 HSD17B1 HSD17B1-AS1
HSD17B10 HSD17B11 HSD17B12 HSD17B14 HSD17B2 HSD17B3-AS1 HSD17B4 HSD17B6 HSD17B7 HSD17B7P2 HSD17B8 HSD3B1 HSD3B7 HSD3BP2 HSD52 HSDL1 HSDL2 HSF1 HSF2 HSF2BP HSF4 HSF5 HSFY3P HSH2D HSP90AA1
HSP90AB1 HSP90AB7P HSP90B1 HSP90B2P HSP90B3P HSPA12A HSPA13 HSPA14 HSPA1A HSPA1B HSPA1L HSPA2 HSPA2-AS1 HSPA4 HSPA4L HSPA5 HSPA5-DT HSPA6 HSPA7 HSPA8 HSPA8P17 HSPA8P3 HSPA9 HSPB1 HSPB2
HSPB2-C11orf52 HSPB6 HSPB7 HSPB8 HSPB9 HSPBAP1 HSPBP1 HSPD1 HSPD1P10 HSPD1P12 HSPD1P14 HSPE1 HSPE1-MOB4 HSPE1P1 HSPE1P22 HSPE1P24 HSPG2 HSPH1 HTATIP2 HTATSF1 HTD2 HTN1 HTR1A HTR1B HTR1E
HTR2A HTR2B HTR3A HTR3C HTR3D HTR3E HTR4 HTR5A HTR5BP HTR6 HTR7 HTR7P1 HTRA1 HTRA2 HTRA3 HTRA4 HTT HTT-AS HUNK HUS1 HUS1B HUWE1 HVCN1 HYAL2 HYAL3
HYAL4 HYCC1 HYCC2 HYDIN HYI HYI-AS1 HYKK HYLS1 HYMAI HYOU1 HYPK IAH1 IARS1 IARS2 IARS2P1 IBA57 IBA57-DT IBSP IBTK ICA1 ICA1L ICAM1 ICAM2 ICAM3 ICAM4
ICAM4-AS1 ICAM5 ICE1 ICE2 ICE2P2 ICMT ICMT-DT ID1 ID2 ID2-AS1 ID3 ID4 IDE IDH1 IDH1-AS1 IDH2 IDH3A IDH3B IDH3G IDI1 IDI2 IDI2-AS1 IDNK IDO1 IDS
IDUA IER2 IER3 IER3IP1 IER5 IER5L IFFO1 IFFO2 IFI16 IFI27 IFI27L1 IFI27L2 IFI30 IFI35 IFI44 IFI44L IFI6 IFIH1 IFIT1 IFIT1B IFIT2 IFIT3 IFIT5 IFITM1 IFITM10
IFITM2 IFITM3 IFITM3P2 IFITM5 IFITM9P IFNA1 IFNA11P IFNA2 IFNA20P IFNAR1 IFNAR2 IFNAR2-IL10RB IFNB1 IFNE IFNG-AS1 IFNGR1 IFNGR2 IFNK IFNL4 IFNL4P1 IFNLR1 IFNWP19 IFNWP5 IFRD1 IFRD2
IFT122 IFT140 IFT172 IFT20 IFT22 IFT25 IFT27 IFT38 IFT43 IFT46 IFT52 IFT54 IFT56 IFT57 IFT70A IFT70B IFT74 IFT74-AS1 IFT80 IFT81 IFT88 IFTAP IGBP1 IGBP1C IGBP1P3
IGBP1P5 IGDCC3 IGDCC4 IGF1 IGF1R IGF2 IGF2BP1 IGF2BP2 IGF2BP2-AS1 IGF2BP3 IGF2R IGFALS IGFBP1 IGFBP2 IGFBP3 IGFBP4 IGFBP5 IGFBP6 IGFBP7 IGFBP7-AS1 IGFBPL1 IGFL1 IGFL2 IGFL2-AS1 IGFL4
IGFLR1 IGFN1 IGHA1 IGHA2 IGHD IGHD2-2 IGHD2-21 IGHD3-10 IGHD3-9 IGHD4-11 IGHD6-13 IGHD7-27 IGHJ1 IGHJ1P IGHJ2 IGHJ2P IGHJ3 IGHJ4 IGHMBP2 IGHV1-14 IGHV1-18 IGHV1-2 IGHV1-24 IGHV1-3 IGHV1-46
IGHV1-67 IGHV3-11 IGHV3-13 IGHV3-20 IGHV3-22 IGHV3-23 IGHV3-25 IGHV3-36 IGHV3-42 IGHV3-49 IGHV3-50 IGHV3-57 IGHV3-6 IGHV3-63 IGHV3-64 IGHV3-64D IGHV3-7 IGHV3-71 IGHV3-72 IGHV3-74 IGHV3-75 IGHV4-4 IGHV6-1 IGHV7-27 IGHV7-34-1
IGHV7-81 IGHV8-51-1 IGHVII-22-1 IGHVII-26-2 IGHVII-30-1 IGHVII-44-2 IGHVII-49-1 IGHVII-51-2 IGHVII-60-1 IGHVII-62-1 IGHVIII-26-1 IGHVIII-38-1 IGHVIII-47-1 IGHVIII-67-4 IGHVIII-76-1 IGHVIII-82 IGKC IGKV1-12 IGKV1-6 IGKV1D-43 IGKV2-30 IGKV2D-30 IGKV3-20 IGKV6D-41 IGLC3
IGLC4 IGLC5 IGLCOR22-2 IGLL1 IGLV1-36 IGLV1-40 IGLV1-44 IGLV1-47 IGLV1-51 IGLV11-55 IGLV2-14 IGLV2-18 IGLV2-23 IGLV2-28 IGLV2-33 IGLV2-8 IGLV3-12 IGLV3-15 IGLV3-17 IGLV3-19 IGLV3-21 IGLV3-22 IGLV3-32 IGLV3-7 IGLV3-9
IGLV5-45 IGLV6-57 IGLV7-46 IGLVI-70 IGLVIV-53 IGLVIV-65 IGLVV-58 IGLVV-66 IGLVVII-41-1 IGSF1 IGSF10 IGSF11 IGSF11-AS1 IGSF21 IGSF22 IGSF23 IGSF3 IGSF5 IGSF8 IGSF9 IGSF9B IHH IK IKBIP IKBKB
IKBKB-DT IKBKE IKBKE-AS1 IKBKG IKBKGP1 IKZF1 IKZF2 IKZF3 IKZF4 IKZF5 IL10 IL10RA IL10RB IL11 IL11RA IL12A IL12A-AS1 IL12B IL12RB1 IL12RB2 IL13 IL13RA1 IL13RA2 IL15 IL15RA
IL16 IL17A IL17B IL17D IL17RA IL17RC IL17RD IL17RE IL18 IL18BP IL18R1 IL18RAP IL19 IL1A IL1B IL1R1 IL1R2 IL1RAP IL1RAPL1 IL1RN IL2 IL20 IL20RA IL20RB IL21R
IL22 IL22RA1 IL23A IL23R IL2RA IL2RB IL2RG IL3 IL33R IL34 IL36A IL36B IL36G IL36R IL36RN IL38 IL3RA IL4 IL40 IL4I1 IL4R IL5 IL5RA IL6 IL6-AS1
IL6R IL6R-AS1 IL6RP1 IL6ST IL6ST-DT IL7 IL7R IL9 IL9R IL9RP4 IL9RP5 IL9RP6 ILDR1 ILDR2 ILF2 ILF2P1 ILF3 ILF3-DT ILK ILKAP ILRUN ILRUN-AS1 IMMP1L IMMP2L IMMT
IMMTP1 IMP3 IMP4 IMPA1 IMPA2 IMPACT IMPDH1 IMPDH2 IMPG1 INA INAFM1 INAFM2 INAVA INCA1 INCENP INF2 ING1 ING2 ING2-DT ING3 ING4 ING5 INGX INHA INHBA
INHBC INHBE INIP INKA1 INKA2 INKA2-AS1 INMT INMT-MINDY4 INO80 INO80B INO80B-WBP1 INO80C INO80D INO80E INPP1 INPP4A INPP4B INPP5A INPP5B INPP5D INPP5E INPP5F INPP5J INPP5K INPPL1
INSC INSIG1 INSIG1-DT INSIG2 INSL3 INSL4 INSL5 INSL6 INSM1 INSM2 INSR INSRR INSYN1 INSYN2A INSYN2B INTS1 INTS10 INTS11 INTS12 INTS13 INTS14 INTS15 INTS2 INTS3 INTS4
INTS5 INTS6 INTS6-AS1 INTS6L INTS6L-AS1 INTS6P1 INTS7 INTS8 INTS9 INTU INVS IP6K1 IP6K2 IPCEF1 IPMK IPO11 IPO13 IPO4 IPO5 IPO7 IPO8 IPO8P1 IPO9 IPO9-AS1 IPPK
IQANK1 IQCB1 IQCC IQCE IQCF1 IQCF2 IQCF5 IQCF6 IQCH IQCH-AS1 IQCK IQCK-AS1 IQCM IQCN IQGAP1 IQGAP2 IQGAP2-AS1 IQGAP3 IQSEC1 IQSEC2 IQSEC3 IQSEC3-AS3 IQSEC3P2 IQSEC3P3 IQUB
IRAG1 IRAG1-AS1 IRAG2 IRAK1 IRAK1BP1 IRAK2 IRAK3 IRAK4 IREB2 IRF1 IRF2 IRF2-DT IRF2BP1 IRF2BP2 IRF2BPL IRF3 IRF4 IRF5 IRF6 IRF7 IRF8 IRF9 IRGC IRGM IRGQ
IRS1 IRS2 IRS4 IRX1 IRX3 IRX4 IRX5 IRX6 ISCA1 ISCA2 ISCU ISG15 ISG20 ISG20L2 ISL1 ISL1-DT ISL2 ISLR ISLR2 ISLR2-AS1 ISM1 ISM2 ISOC1 ISOC2 IST1
ISX ISY1 ISY1-RAB43 ISYNA1 ISYNA1P1 ITCH ITFG1 ITFG2 ITFG2-AS1 ITGA1 ITGA10 ITGA11 ITGA2 ITGA2B ITGA3 ITGA4 ITGA5 ITGA6 ITGA7 ITGA8 ITGA9 ITGA9-AS1 ITGAD ITGAE ITGAL
ITGAM ITGAV ITGAX ITGB1 ITGB1-DT ITGB1BP1 ITGB1BP2 ITGB2 ITGB2-AS1 ITGB3 ITGB3BP ITGB4 ITGB5 ITGB6 ITGB7 ITGB8 ITGB8-AS1 ITGBL1 ITIH1 ITIH2 ITIH3 ITIH4 ITIH4-AS1 ITIH5 ITIH6
ITK ITLN1 ITLN2 ITM2A ITM2B ITM2BP1 ITM2C ITPA ITPK1 ITPK1-AS1 ITPKA ITPKB ITPKB-IT1 ITPKC ITPR1 ITPR1-DT ITPR2 ITPR3 ITPRID1 ITPRID2 ITPRIP ITPRIPL1 ITPRIPL2 ITSN1 ITSN2
IVD IVNS1ABP IWS1 IZUMO1 IZUMO1R IZUMO2 IZUMO3 IZUMO4 JADE1 JADE2 JADE3 JAG1 JAG2 JAGN1 JAK1 JAK2 JAK3 JAKMIP1 JAKMIP1-DT JAKMIP2 JAKMIP2-AS1 JAKMIP3 JAM3 JAML JARID2
JARID2-AS1 JAZF1 JCAD JCADP1 JCHAIN JDP2 JHY JKAMP JMJD1C JMJD1C-AS1 JMJD4 JMJD4P1 JMJD6 JMJD7 JMJD7-PLA2G4B JMJD8 JMY JOSD1 JOSD2 JPH1 JPH2 JPH3 JPH4 JPT1 JPT2
JPX JRK JRKL JSRP1 JTB JTB-DT JTBP1 JUN JUNB JUND JUP KALRN KANK1 KANK2 KANK3 KANK4 KANSL1 KANSL1-AS1 KANSL1L KANSL2 KANSL3 KANTR KARS1 KARS1P2 KASH5
KAT14 KAT2A KAT2B KAT5 KAT6A KAT6B KAT7 KAT8 KATNA1 KATNAL1 KATNAL2 KATNB1 KATNBL1 KATNBL1P1 KATNBL1P5 KATNIP KAZALD1 KAZALD1-DT KAZN KBTBD11 KBTBD11-AS1 KBTBD11-OT1 KBTBD12 KBTBD13 KBTBD2
KBTBD3 KBTBD4 KBTBD6 KBTBD6-DT KBTBD7 KBTBD8 KC6 KCMF1 KCNA1 KCNA10 KCNA2 KCNA3 KCNA4 KCNA6-AS1 KCNA7 KCNAB1 KCNAB1-AS1 KCNAB2 KCNAB3 KCNB1 KCNB2 KCNC1 KCNC2 KCNC3 KCNC4
KCNC4-DT KCND1 KCND2 KCND3 KCND3-IT1 KCNE3 KCNF1 KCNG1 KCNG2 KCNG3 KCNG4 KCNH1 KCNH2 KCNH3 KCNH4 KCNH5 KCNH6 KCNH7 KCNH8 KCNIP1 KCNIP1-AS1 KCNIP1-OT1 KCNIP2 KCNIP2-AS1 KCNIP3
KCNIP4 KCNJ1 KCNJ10 KCNJ11 KCNJ12 KCNJ13 KCNJ14 KCNJ15 KCNJ16 KCNJ2 KCNJ2-AS1 KCNJ3 KCNJ4 KCNJ5 KCNJ5-AS1 KCNJ6 KCNJ8 KCNJ9 KCNK1 KCNK10 KCNK12 KCNK13 KCNK15 KCNK16 KCNK17
KCNK2 KCNK3 KCNK4 KCNK4-CATSPERZ KCNK5 KCNK6 KCNK7 KCNK9 KCNMA1 KCNMA1-AS1 KCNMA1-AS2 KCNMB2 KCNMB3 KCNMB4 KCNN1 KCNN2 KCNN3 KCNN4 KCNQ1 KCNQ1OT1 KCNQ2 KCNQ3 KCNQ4 KCNQ5 KCNQ5-AS1
KCNQ5-IT1 KCNRG KCNS1 KCNS2 KCNS3 KCNT1 KCNT2 KCNU1 KCNV1 KCP KCTD1 KCTD10 KCTD12 KCTD13 KCTD14 KCTD15 KCTD16 KCTD17 KCTD18 KCTD19 KCTD2 KCTD20 KCTD21 KCTD21-AS1 KCTD3
KCTD4 KCTD5 KCTD6 KCTD7 KCTD8 KCTD9 KDELR1 KDELR2 KDELR3 KDF1 KDM1A KDM1B KDM2A KDM2B KDM3A KDM3B KDM4A KDM4B KDM4C KDM4D KDM4E KDM5A KDM5B KDM5C KDM5D
KDM6A KDM6B KDM7A KDM7A-DT KDM8 KDR KDSR KDSR-DT KEAP1 KEL KF456478.1 KF459542.1 KGD4 KHDC1 KHDC1-AS1 KHDC3L KHDC4 KHDRBS1 KHDRBS2 KHDRBS3 KHK KHNYN KHSRP KHSRPP1 KIAA0040
KIAA0087 KIAA0232 KIAA0319 KIAA0319L KIAA0408 KIAA0513 KIAA0586 KIAA0753 KIAA0825 KIAA0930 KIAA1143 KIAA1143P2 KIAA1191 KIAA1191P1 KIAA1217 KIAA1328 KIAA1328P1 KIAA1549 KIAA1586 KIAA1614 KIAA1671 KIAA1755 KIAA1958 KIAA2012 KIAA2012-AS1
KIAA2013 KIAA2013P1 KICS2 KIDINS220 KIF11 KIF12 KIF13A KIF13B KIF14 KIF15 KIF16B KIF17 KIF18A KIF18B KIF19 KIF1A KIF1B KIF1C KIF20A KIF20B KIF21A KIF21B KIF22 KIF23 KIF23-AS1
KIF25 KIF26A KIF26B KIF26B-AS1 KIF27 KIF2A KIF2C KIF3A KIF3B KIF3C KIF4A KIF4B KIF5A KIF5B KIF5C KIF6 KIF7 KIF9 KIFAP3 KIFBP KIFC1 KIFC2 KIFC3 KILH KIN
KIR3DX1 KIRREL1 KIRREL2 KIRREL3 KIRREL3-AS3 KISS1 KISS1R KIT KITLG KIZ KL KLC1 KLC2 KLC3 KLC4 KLF1 KLF10 KLF11 KLF13 KLF14 KLF15 KLF16 KLF17 KLF17P2 KLF2
KLF2-DT KLF3 KLF4 KLF4P1 KLF5 KLF6 KLF7 KLF8 KLF9 KLHDC1 KLHDC10 KLHDC2 KLHDC3 KLHDC4 KLHDC7A KLHDC8A KLHDC8B KLHDC9 KLHL1 KLHL10 KLHL11 KLHL12 KLHL13 KLHL14 KLHL17
KLHL18 KLHL2 KLHL20 KLHL21 KLHL22 KLHL24 KLHL25 KLHL25P1 KLHL26 KLHL27 KLHL28 KLHL29 KLHL3 KLHL31 KLHL32 KLHL33 KLHL34 KLHL35 KLHL36 KLHL38 KLHL4 KLHL41 KLHL42 KLHL5 KLHL6
KLHL6-AS1 KLHL7 KLHL8 KLHL9 KLK1 KLK10 KLK11 KLK13 KLK14 KLK15 KLK2 KLK4 KLK6 KLK7 KLK8 KLKB1 KLKP1 KLLN KLRC1 KLRC2 KLRC4 KLRD1 KLRF2 KLRG1 KLRG2
KLRK1 KLRK1-AS1 KMO KMT2A KMT2B KMT2C KMT2D KMT2E KMT5A KMT5AP2 KMT5AP3 KMT5B KMT5C KNDC1 KNL1 KNOP1 KNSTRN KNTC1 KPNA1 KPNA2 KPNA2P1 KPNA3 KPNA4 KPNA5 KPNA6
KPNB1 KPNB1-DT KPTN KRABD1 KRABD2 KRABD3 KRABD4 KRABD5 KRAS KRCC1 KREMEN1 KREMEN2 KRI1 KRIT1 KRR1 KRT10 KRT10-AS1 KRT12 KRT13 KRT14 KRT15 KRT16 KRT18 KRT18P13 KRT18P15
KRT18P17 KRT18P18 KRT18P20 KRT18P22 KRT18P23 KRT18P25 KRT18P27 KRT18P28 KRT18P29 KRT18P3 KRT18P31 KRT18P35 KRT18P36 KRT18P37 KRT18P38 KRT18P39 KRT18P4 KRT18P43 KRT18P5 KRT18P50 KRT18P52 KRT18P55 KRT18P56 KRT18P57 KRT18P58
KRT18P6 KRT18P61 KRT18P62 KRT18P67 KRT18P9 KRT19 KRT19P1 KRT19P2 KRT19P3 KRT2 KRT20 KRT222 KRT223P KRT23 KRT24 KRT27 KRT32 KRT33A KRT33B KRT34 KRT35 KRT36 KRT4 KRT40 KRT42P
KRT5 KRT6A KRT7 KRT7-AS KRT72 KRT73 KRT73-AS1 KRT74 KRT75 KRT76 KRT77 KRT78 KRT8 KRT80 KRT87P KRT89P KRT8P11 KRT8P12 KRT8P19 KRT8P20 KRT8P22 KRT8P3 KRT8P31 KRT8P41 KRT8P44
